GO term: mitochondrial tRNA 5'-end processing
Species: Caenorhabditis elegans
Database: Gene Ontology annotations
Description: The process in which the 5' end of a pre-tRNA molecule is converted to that of a mature tRNA in the mitochondrion.
Identifier: GO:0097745
Parent terms: is a mitochondrial RNA 5'-end processing; is a mitochondrial tRNA processing; is a tRNA 5'-end processing
Aspect: biological process
Evidence codes: IBA biological aspect of ancestor

Genes annotated directly (2):
- trmt-10C.1 (RNA (guanine-9-)-methyltransferase domain-containing protein 1): involved in, IBA
- trmt-10C.2 (tRNA MethylTransferase): involved in, IBA
